Organism: Dictyostelium discoideum
Source: Gene Ontology annotations
Aspect: biological process
Evidence codes: IBA biological aspect of ancestor; IDA direct assay; IGI genetic interaction; IMP mutant phenotype

Genes annotated directly (6):
- DDB_G0267776 (hypothetical protein): involved in, IBA
- DG1105 (armadillo-like helical domain-containing protein): involved in, IMP PMID:20493808; IBA
- gskA (GSK family protein kinase): involved in, IDA (part of response to cAMP) PMID:31263268
- racE (Rho GTPase): involved in, IDA (part of response to cAMP) PMID:31263268
- rapA (Ras GTPase): acts upstream of or within, IGI with ripA PMID:27172998
- rasC (Ras GTPase): acts upstream of or within, IMP PMID:20660630 | involved in, IDA (part of response to cAMP) PMID:31263268

GO term: positive regulation of TORC2 signaling
Any process that activates or increases the frequency, rate or extent of TORC2 signaling.
Identifier: GO:1904515
Synonyms: positive regulation of TORC2 signal transduction; up regulation of TORC2 signal transduction; up regulation of TORC2 signaling; up-regulation of TORC2 signal transduction; up-regulation of TORC2 signaling; upregulation of TORC2 signal transduction
Parent terms: is a positive regulation of TOR signaling; is a regulation of TORC2 signaling
Regulates: positively regulates TORC2 signaling
